Transcription factor: E2F2 (E2F transcription factor 2)
Species: Homo sapiens
Database: ChEA3, Enrichr query co-occurrence library
Content: the 300 genes that most often appear with the factor in gene lists submitted for enrichment analysis

Co-occurring genes (298):
AURKB, RRM2, CCNA2, CDC20, BIRC5, TOP2A, UHRF1, MYBL2, NUSAP1, MKI67, UBE2C, MCM10, CDC45, CDCA5, CDCA8, LRIG1, PLK1, TK1, KIF2C, CDK1, ASF1B, CCNB2, MCM7, E2F1, KIF11,
KIF20A, CCNB1, TPX2, DTL, CDC25A, FANCA, PBK, CEP55, CDT1, PRC1, MELK, MCM5, CENPF, KIF14, CDC6, FOXM1, ASPM, AURKA, BHLHE40, E2F8, CENPE, BUB1, NCAPG, LMNB1, MCM3,
GINS2, EXO1, BUB1B, TYMS, MCM6, DLGAP5, CDCA3, NEK2, EGR1, CCNE2, HMMR, MAD2L1, CLSPN, NDC80, ANLN, CDKN3, HMGB2, KIF4A, KIF23, MCM4, SLC25A15, CENPA, NCOA3, CDCA7, ATAD2,
ESPL1, TTK, CCNF, SPC24, CKAP2L, FEN1, RAD51AP1, CHEK1, MYC, NUF2, HJURP, GTSE1, KIFC1, RAD54L, CENPM, UBE2T, CDKN1A, SPC25, BRCA1, CDCA2, TRIP13, KIF15, FOS, RAD51, NCAPH,
PLK4, DEPDC1B, RACGAP1, STMN1, SHCBP1, POLE2, ECT2, EZH2, SACK1D, SPAG5, PIMREG, TACC3, ESCO2, H2AX, SGO1, FANCI, OIP5, NCAPG2, PCNA, PKMYT1, DDIT4, MTHFD2, PTTG1, POLK, KIF18B,
GMNN, KNL1, HOOK2, DEPDC1, TROAP, HELLS, CCND1, ZWINT, BLM, GINS1, CDC25C, FBXO5, SLC7A5, STIL, TIMELESS, PCLAF, SKA3, CHAF1B, KNTC1, CHEK2, CKS2, SKA1, MYB, PSRC1, NEIL3,
SMC4, KIF22, E2F7, FANCD2, DNMT1, JUN, NCAPD2, CDK2, KPNA2, CCNE1, CENPU, PRIM1, IQGAP3, CDC7, TCF19, ERCC6L, ARHGAP11A, CDC25B, CENPN, RFC4, CHAF1A, POLR1B, CXCR4, RRM1, WDR76,
PRR11, DSCC1, GDF15, GADD45A, RMI2, ID3, CDKN2C, HMOX1, TFDP1, CENPI, CENPK, POLA2, KIF20B, RGS2, RFC5, CKS1B, PHGDH, MRPL36, CENPW, MND1, CDK6, SOAT2, ETS1, TFRC, ATF3,
LONP1, SAPCD2, ORC6, RFC3, STAT1, TMPO, THBS1, IER3, DDIAS, HASPIN, PXDN, TENT5C, MSH6, INCENP, KIF18A, WDHD1, CKAP2, SOCS2, GATD3, ID2, BTG2, SMC2, CELSR1, DUSP12, SMAD3,
DHFR, CCND2, DUSP6, DNA2, TICRR, BCL2, CENPH, TRIB3, INSIG1, RECQL4, SLC25A21, HOOK1, DUSP5, PIF1, PHF19, TUBB2A, GADD45B, PKN1, CIT, WEE1, TMEM97, PTP4A3, TXNIP, CD44, PSAT1,
ELOVL6, WDR62, DUSP4, DLEC1, SGK1, NT5DC2, SKP2, FAM111B, SGO2, S100A4, POLE, DPYSL2, UNG, TRIB1, SLC1A5, SLC1A4, CDCA4, ATAD5, FIGNL1, TUBA1C, NUP210, POC1A, SLC2A1, FKBP5, ID1,
LBR, CTPS1, MT2A, SPDL1, BARD1, LMNB2, DDR2, TUBA1B, RBL1, FOSL1, BRCA2, H1-2, KNSTRN, BCL2L1, CCND3, HMGA1, POLD1, CORO1A, RFC2, SLC7A11, NASP, VSIG2, HHAT
